PaTu 8902
Homo sapiens, Enrichr library DepMap WG CRISPR Screens Sanger CellLines 2019

Set type: genes whose CRISPR knockout reduces the fitness of a cancer cell line
Resource: https://depmap.org/

Genes (226):
ABCD1 ABHD17A ACOX1 ACSL3 ADAR ADH5 AK4 ALG10B AMD1 ANGPTL5 AP1S2 APEX2 APIP APOBEC4 ARL10 ARPC3 AZI2 BAK1 BDP1 BMPR1A BPTF BRD7 CAD CBX3 CCAR1
CCDC12 CCDC144A CCDC144NL CCDC152 CCDC90B CCNB1 CD8B CEND1 CHCHD2 CIMIP2A CMTR1 COX20 CRIPTO CTPS1 CXCL11 CYB5B CYCS DCP2 DDX3X DDX51 DEFB125 DEFB129 DEPDC1 DHX33 DIS3
DLD DLST DNAJA1 DNAJC11 DOCK5 DPCD DPPA3 DPY30 DSTN EDC4 EIF4H EMC3 FAM204A FAR2 FBXO11 FCGR1A FECH FTSJ3 GFPT1 GMNN GSK3B GSTA5 H3-5 HEATR3 HEPN1
HIBCH HIKESHI HMGB1 HSBP1 HSD17B4 HUWE1 HYLS1 IDH3A IFNA1 IFNL2 IGF1R IGLON5 IMPDH2 IPO7 ISCA1 ISY1-RAB43 JUNB KGD4 KRAS KRTAP12-4 KRTAP4-8 KRTAP5-8 KRTAP9-2 KRTAP9-6 KXD1
LAMTOR2 LAMTOR4 LCE5A LLPH LSM10 MBTPS1 MCPH1 MCTS1 ME2 MED26 METTL15 METTL18 MICOS10 MRPS5 MTX2 MYBL1 MYH9 MYL12A NAMPT NDE1 NDUFA5 NDUFAF1 NME2 NMNAT1 NOC4L
NPEPPS NUP58 NXF2 NXT1 OGDH OTUD4 PAIP1 PDCL2 PEX13 PEX19 PFN1 PIK3CA PNRC2 POLR2M POU5F1 PPP1CA PPP1R14B PPP1R1A PRAC1 PRAMEF11 PRDX3 PRKACA PSMC5 PSPC1 PTMA
RAD52 RFK RGPD4 RNF103-CHMP3 RPAIN RPL26L1 RPL29 RRAGA RRAGC SASS6 SCAP SCGB1C1 SEC11A SETD4 SLC25A38 SLC31A1 SLC4A7 SLC7A5 SMS SNAP23 SNX25 SPRR1B SRSF6 ST3GAL1 ST3GAL6
STAMBP STARD7 STRADB STX4 SUMO1 SUMO2 SVBP SYNCRIP TAF13 TCEAL7 TDG TEAD4 TFDP1 TIPARP TLK2 TMEM243 TMSB15A TPTE2 TRIM61 TRPM7 TUBB4B TVP23C TVP23C-CDRT4 UAP1 UBE2S
ULBP2 UMPS UPK3BL1 UQCRH UROD USP12 USP18 VCX VCX2 VRK1 WDR46 XRN1 YES1 YJEFN3 YPEL5 YWHAE ZNF141 ZNF236 ZNF273 ZNF285 ZNF486 ZNF511 ZNF705D ZNF729 ZNF91
ZNHIT6
